NF-kappaB (p65)
Homo sapiens, Harmonizome dataset MotifMap Predicted Transcription Factor Targets

Set type: transcription factor
Association: target gene-transcription factor associations predicted using known transcription factor binding site motifs
Measurement: association by computational motif search

Genes (108):
ADTRP, AGO1, ANKRD33B, ARHGEF40, BICC1, BIRC3, BMP2K, C10orf55, CACHD1, CD40, CDH2, CDK8, CHD2, CHD9, CISD1, CLIC5, CLPTM1, CXCL1, CYLD, DSP, ECPAS, EGOT, EGR2, ELF3, EML2,
FAM178B, FGF17, FLJ31104, FOXP4, FTHL17, G3BP1, GREM1, GRK3, HERC2, HS1BP3, IKBKE, IKZF3, IL36G, IRF8, ITGB8, KDM2A, KIAA1217, KREMEN2, LHX8, LINC00486, LINC00570, LOC100507384, LOC284648, LOC729683, LRCH1,
LTB, MIR1538, MIR3973, MIR4322, MIR4505, MIR4734, MSL1, MSX1, NDUFS2, NFATC1, NFKB2, NFKBIB, NT5C1A, OPTN, ORAI1, PACS1, PAK3, PARK7, PARP8, PDZD2, PEA15, PFN1, PLEKHG3, PNKD, PPP1R16B,
PPP6C, PRDM2, PRR5L, RAPGEF4, REL, RPS6KA1, SEC24A, SETD5, SH2B3, SH3GLB1, SLC12A8, SLC30A2, SLC44A1, SLC9A5, SOWAHB, SOX13, STX17, SUPT4H1, SYNPO, THADA, TNFAIP3, TNK2, TRAF3IP3, UNC13B, VANGL2,
VCAN, ZBTB1, ZC3H12A, ZFP91, ZFP91-CNTF, ZMYND15, ZNF436-AS1, ZNRF1
